# nrd1

Organism: Homo sapiens
Source: Harmonizome dataset GeneRIF Biological Term Annotations
Set type: biological term
Association: gene-biological term associations from literature-supported statements describing functions of genes
Measurement: association by literature curation

nardilysin (N-arginine dibasic convertase). This gene encodes a zinc-dependent endopeptidase that cleaves peptide substrates at the N-terminus of arginine residues in dibasic moieties and is a member of the peptidase M16 family. This protein interacts with heparin-binding EGF-like growth factor and plays a role in cell migration and proliferation. Multiple transcript variants encoding different isoforms have been found for this gene. [provided by RefSeq, May 2011] (NCBI Entrez Gene Database, 4898)

Genes (3):
- KIAA0040 (KIAA0040)
- NRDC (nardilysin convertase)
- THSD7B (thrombospondin type 1 domain containing 7B)
